Organism: Homo sapiens
Source: ChIP-Atlas target genes
Method: ChIP-seq peaks within 1 kb of the transcription start site, averaged over public experiments; at most 1,000 genes are listed

Genes ranked by mean peak score (1000):
SLC35E2A, SPATC1L, SP2, NCDN, KIAA0319L, SLC35E2B, CHCHD6, TMEM94, DNM2, MTRNR2L2, IQCH, AAGAB, TMEM160, TEPSIN, NDUFAF8, EVI5L, TMEM217, TBC1D22B, PNN, MORN4, RAD51AP2, KATNB1, YJU2, P4HB, SNRPF,
H4C11, H4C15, H4C14, MTRNR2L8, LRCH4, FBXO24, PSMD4, SKA2, PRR11, TRAF2, ARRDC4, BOLA2, ZNF687, ATP5F1B, TTC16, PTRH1, PRR14, H4C3, OSBP, CIC, POLG, BCAS3, MPND, HBP1, SLX1B,
SLX1A, BOLA2B, BOLA2-SMG1P6, ABCB8, RAB5B, PRKACA, PHB1, DOLPP1, ZSWIM4, PARK7, MAF1, METTL17, RFWD3, H4C12, NLK, STIP1, SLC25A25, NAIF1, MPV17L2, ALKBH7, PRKCI, FAAP24, CEP89, ULK4, FBH1,
ANKRD16, AK2, HSPB6, PXMP4, STK40, PFDN4, SARNP, ORMDL2, MED24, RFX1, PHPT1, TDRKH, XAB2, RAB3A, RGPD2, C19orf53, CNOT1, KAT7, ZNF691, PROSER3, CNOT6, H4C2, TOMM40, EIF2AK3, CNOT3,
RGPD1, ZNF77, ANKRD13A, ZNF774, SRP9, SP1, DNMT1, ARID4A, H4C8, KHSRP, CALR3, C19orf44, H4C4, CHD6, CNEP1R1, SNAP29, PI4KA, CKAP5, HNRNPC, ANKHD1-EIF4EBP3, ANKHD1, INO80B, FAM53C, CDC25C, SYPL1,
PGP, IBTK, PES1, KLHDC10, ABHD2, POR, G3BP1, ENSA, MYO9B, HAUS8, MTFR2, TMEM161A, MTMR12, H2BC4, H2AC6, CEP131, OS9, FLAD1, TOP2A, SPC25, TOM1L2, DRC3, SPRYD3, PRKDC, RBM27,
H2AZ2, RAD51B, DDA1, ZSWIM3, ATP5MC1, ACOT8, CREBRF, KAT6B, CENPA, TTBK2, SLC25A42, KCNAB2, AKIRIN1, MVD, HNRNPL, IARS1, DDX49, COPE, ZSWIM1, KIF1B, WDR74, TANGO2, ARVCF, AP2A1, DCAF7,
ACTL6A, MRPS24, PCLAF, RBM42, MCM4, HNRNPAB, ZFYVE21, XRCC3, PHF12, PRRC2B, SLC25A19, ZNF785, KMT5C, SPAG7, TRAFD1, USF3, ZNF574, NUP214, LAMTOR4, HYCC1, GNB2, TAF15, RAB4B, CAND1, GATAD2A,
TUBB4B, HOMEZ, BANP, GPR108, MED15, PGD, ZNF8, PPP5D1P, CALM3, ATG101, PWWP2A, UFSP2, MTR, PRADC1, CCT7, IFRD2, MYL12A, VPS35L, MTMR4, FUS, COQ8A, TMPO, RRBP1, ILF2, LMAN2,
IMMP1L, ELP4, FRYL, H4C5, HDGFL2, VEZT, FGD6, TSACC, CCT3, SPSB3, PABPN1, ACAP2, UCKL1, AIRIM, SIRT2, NFKBIB, ANP32A, ZNF555, NFATC2IP, LIN54, FAM204A, DSTYK, STK17A, BRIP1, ZBTB3,
SCNM1, LYSMD1, CNPY3, WDCP, AP3M2, HIKESHI, C1orf174, ST3GAL2, KDM4B, ZNF564, SDF2L1, HNRNPUL1, PKNOX1, CENPN, ZDHHC16, EXOSC1, MBLAC1, ZNF654, CGGBP1, TICRR, RTEL1, RMND5A, TCERG1, TBC1D10B, MYL11,
POGLUT2, BIVM, ANKRD39, ISOC2, CALCOCO1, CANX, EXOC4, NMT1, DCAKD, PAXBP1, CCDC77, UGP2, POC5, ADD1, DDX23, ERI3, MPZL1, TCF19, CCHCR1, SHKBP1, STX16, EED, ZSCAN32, ZNF174, C22orf39,
AKR1E2, GLCCI1, UIMC1, TOR1B, RPL18A, CALR, SCAI, DYNC1I2, C16orf95, CLPB, CAMTA1, TOM1, CENPE, DOHH, KANSL1, GLRX5, PTCD2, MRPS27, FBXL19, HAPSTR1, FDPS, DDX19B, AARS1, TMEM53, ARMH1,
GOT1, ZMYM5, RNF5, AGPAT1, BAZ1B, CCNL2, LINC02210-CRHR1, BZW2, ANKMY2, ANAPC5, NUCKS1, CDR2, NR6A1, PRDM7, CHLSN, BUB1, PIK3R3, DCUN1D4, SSR3, TMEM60, PHTF2, USP15, NUDCD1, AHCYL2, ATF7-NPFF,
ATF7, H2BC12, H2AC12, SF3B5, OGA, BMAL1, H1-2, DYNLL1, MATCAP1, MMACHC, CCDC163, ZFYVE1, CYTH2, ZMYM2, UNK, PRPF40A, ARL6IP6, UFD1, CDC45, RPN2, MROH8, TARDBP, LENG1, KPNB1, H2BC11,
H2AC11, TYK2, TTC33, TSNAXIP1, RANBP10, DROSHA, C5orf22, STARD7, RAD54L, JPT2, OPA3, RWDD1, UQCC4, ZBTB9, PARVB, NDST2, YBX1, UQCRC2, TFPT, PRPF31, FASTKD1, PRR3, GNL1, TMEM115, RBM14-RBM4,
RBM14, HLTF, AGPAT5, CRTC2, PANK2, DPP9, NFYC, PDXDC1, DFFA, ZSCAN20, SRGAP2, RUMY1, JUP, UROS, BCCIP, DDX39A, MSMO1, PSMA5, METTL13, C2orf42, UBA1, GATAD2B, FYN, EIF4A1, ATG9A,
ANKZF1, UNG, LYNX1-SLURP2, LYNX1, ZSCAN22, UQCRQ, GDF9, AP2S1, KCTD2, ATP5PD, TUBD1, RPS6KB1, CDC23, BOD1, TOP3B, TMEM38A, SMIM7, TCEA2, ZMAT2, CCDC146, HSP90B1, TEDC1, PLPBP, H2AC19, H2AC18,
KLHL25, ERCC2, SREK1IP1, CWC27, DNAAF3, PRDX2, FBXO5, ZFAND3, SELENOW, HSPA5, ELOC, PTP4A2, NFE2L1, UBE2A, ZNFX1, TBL3, PNPO, CYLD, GID4, ATPAF2, PRR19, PIN1, PAFAH1B3, ZNF436, SP3,
PAF1, ABL1, RMI1, HNRNPK, NUMB, CHMP4B, NRL, DCAF11, RNF103-CHMP3, COPZ1, NEK10, ZNF688, YIF1A, ANP32E, UTP18, MBTD1, SFXN5, MTMR14, RBM48, PEX1, YJU2B, RAB11B, LRRC45, CENPX, CABIN1,
PTOV1, CDON, INPP5B, CUL2, STT3A, RHPN1, H3C2, SCAF1, NUDT13, MIA3, SOD2, PRMT1, FAM117A, TMTC3, CEP290, USP48, RAB5C, H2BC17, H2AC17, LCA5, UBE2T, RPS7, LTN1, STPG1, NIPAL3,
BCL2L1, TOR1AIP1, CLEC16A, YPEL2, HNRNPA1, CBX5, ACAT2, GIPC1, RTN4IP1, QRSL1, PDE6D, COPS7B, CHCHD3, BAX, PPP2R5A, OSBPL9, MOCS3, DPM1, BABAM1, CCDC85C, GBA1, CREB3L3, SLC35B4, EFCAB14, RBX1,
CRYBB2, RPLP0, NUCB2, H2BC8, H2AC8, ZNF138, FAM222B, MACO1, ZNF17, HDAC1, DCTN4, MTOR, VIRMA, CYCS, EIF5, ZNF335, EIF3B, WHAMM, CCDC61, RNF13, HHIPL1, RAB8B, HSF2, H2BC21, H2AC21,
H2AC20, ACYP1, GLO1, AKAP8, TRIP4, LSR, RPS3, BICD2, WDTC1, LOC101927572, GREB1, ALKBH6, RSBN1L, SNX17, EIF2B4, PPP1R12B, PPP1R3F, RBBP5, NTAN1, HGS, ARL16, CFAP410, KCTD9, CDCA2, CCDC66,
CFAP43, PPWD1, NGDN, CENPK, MRPL24, PPIA, ZNF628, ARL17B, ARL17A, IGSF8, LARS1, TULP3, ZNF211, WASF2, ABCF2, SYVN1, PCNX3, TMEM208, FBXL9P, HSCB, CHEK2, LSG1, ZBTB18, CCDC90B, RECQL,
GOLT1B, RHBDD3, EWSR1, UBR2, TMEM183A, H2BC13, H2AC13, DIAPH1, LAPTM4A, GNAZ, VRK1, SPTLC2, EDF1, HACL1, BTD, VCP, MED25, CDIPT, CREB3L2, BET1, GOLPH3L, JPT1, PC, RGS9BP, FANCF,
SIRT4, ROGDI, PAIP2B, PIP4K2B, ZNF775, PNKD, AAMP, ANKRD12, TPRN, FAM227B, DTWD1, RAPGEF2, TNRC6A, FAM110A, NMNAT1, LZIC, UVRAG, PAFAH2, CCDC167, ZKSCAN5, ORMDL3, MEIS1, BPGM, ITSN1, CRYZL1,
ZNF143, FLCN, ZNF417, RALGAPA2, HEXIM1, FBXO33, CHD8, RAB40B, INTS3, KBTBD7, LUC7L2, FMC1-LUC7L2, FMC1, KANSL2, TPCN1, PNPLA6, DRC10, TCF3, ARAF, NDUFS3, KBTBD4, STX5, NDUFAF2, ERCC8, SLC39A14,
SFPQ, YY1AP1, DAP3, CD164, TADA3, ARPC4-TTLL3, ARPC4, LRPPRC, RUMY3, DBP, BRAT1, NDUFB3, HYCC2, CEP68, PPRC1, BCL6, PMVK, MTRR, FASTKD3, PPP6R3, SIN3A, DNAJB5, TSC2, NTHL1, FAM76A,
PAN2, FHIT, SRGAP2C, RUMY2, RASSF7, LMNTD2, MAP3K3, RAB8A, TIGD5, EEF1D, LMTK2, TOP2B, NOL8, CENPP, ZMYM3, LIN37, XRRA1, SPCS2, CCP110, TNRC6B, NXF1, ASH1L, UQCRH, LRRC41, KANK3,
SEL1L, CCDC59, FEM1A, SNX16, POLR1H, HDAC2, SMG8, FAM185A, ZBTB20, TMTC4, SLC26A2, PTCD3, POLR1A, PITRM1, TMEM45A, FOS, SORT1, RUVBL1, ZNF219, KLF6, TTLL5, ERG28, DPH2, DAPK3, VBP1,
VCPIP1, C8orf44-SGK3, RPL15, NKIRAS1, OGFOD1, NUDT21, MPHOSPH8, SETD5, TTLL11, PODNL1, DCAF15, RERE, OPA1, PRCC, H3-3B, PPM1B, SNRPA, ACTMAP, TCP1, MRPL18, FRAT1, ZNF862, ZNF300, ZNF140, GATB,
C21orf91, ATP5IF1, FRMD6, EEF1E1, POLR2J3, NARF, HMGCS1, SHC1, PSMD6, PRPF4, PIF1, CKS1B, CDC26, TCP11L2, MANF, ZNF324B, NCOA3, UBE2B, CDKL3, TBC1D17, AKT1S1, ATP6AP1, ZNF225, SELENOH, GHITM,
COX7C, H3C15, H3C14, VPS50, SYMPK, HEPACAM2, FOXA3, MRPL21, IGHMBP2, SRSF7, ING3, BAIAP2L2, CAT, MSANTD4, SF3A3, TPD52L2, IER5, PMF1-BGLAP, PMF1, PDIA6, ALDH4A1, TACO1, DDOST, ZBTB5, POLDIP3,
SRSF2, MLH1, MFSD11, EPM2AIP1, RPS6KA5, DGLUCY, PHRF1, AGFG2, INTS5, PHYH, TMEM260, PPIL2, MEAK7, FDFT1, GSPT1, ANKRD27, ANKRD17, NR1H2, HSPA1B, CCDC174, RPLP1, CMSS1, CEP164, BUB1B, ZNF584,
PTDSS1, MTERF3, MTRNR2L9, CCDC137, WRNIP1, KCNIP4, TMEM101, MYH9, SRGAP2B, NUF2, RUMY4, SLC25A3, ZNF277, PSAT1, DOCK4, IP6K1, PPP2R5E, RMND5B, USP16, DYNC2LI1, ZNF526, DEDD2, ZNF552, WDR53, RAB39A,
NR2C2, FBXO45, C8orf33, TMEM43, CHCHD4, RPL22, RPL12, MRPL40, LRSAM1, HIRA, TFEB, STK11, WDR25, WARS1, NUP153, RSPH1, GBF1, ZNF595, SNRNP25, POLR3K, ZNF749, ABT1, YWHAQ, SLC39A1, CREB3L4,
ATAD3B, THAP1, ARHGEF10, TTI2, UBQLN4, LAMTOR2, STARD3NL, RAVER1, MRPL20, ZDHHC5, RPL9, LIAS, WDR45, CYB5B, MYH10, HINFP, ETF1, PANK4, HNRNPR, MARCHF2, MGRN1, MCM3, ATP8A1, TBCC, BICRAL,
ZNF444, NUDT16, NHP2, H3C13, CALU, FANCI, FAM168A, ARMC1, PRCP, HMGCR, DDIAS, SOX5, MYLIP, TMEM218, WBP1, MCM10, MAPKAPK5, KCTD7, TRIAP1, UCHL5, UBE2I, RO60, IFT52, RNASEK, WDR46,
PFDN6, P2RX6, GTF2H3, EIF2B1, H2BC14, H2AC14, NUP107, TCTN3, SS18, MRPL34, ABHD8, SRI, ERAP1, RPS20, ABCA7, PPIP5K1, NME1-NME2, NME1, RAB28, ZFYVE28, CFAP99, BRPF3, KRTAP9-6, GGCT, SUCO

Factor: MBD2 (methyl-CpG binding domain protein 2)
